microRNA set: GO0071549 cellular response to dexamethasone stimulus
Species: Homo sapiens
Database: miEAA, miRWalk GO mature

microRNAs (24):
hsa-miR-24-3p, hsa-miR-30a-5p, hsa-miR-215-5p, hsa-miR-7-5p, hsa-miR-373-3p, hsa-miR-26b-5p, hsa-miR-1-3p, hsa-miR-16-5p, hsa-miR-133a-3p, hsa-miR-335-5p, hsa-miR-633, hsa-miR-92a-3p, hsa-miR-324-5p, hsa-miR-1301-3p, hsa-miR-25-3p, hsa-miR-320a-3p, hsa-miR-193b-3p, hsa-miR-21-5p, hsa-miR-192-5p, hsa-let-7a-5p, hsa-let-7f-5p, hsa-miR-744-5p, hsa-miR-101-3p, hsa-miR-124-3p
